Transcription factor: RHOXF1 (Rhox homeobox family member 1)
Species: Homo sapiens
Database: ChEA3 tissue library, upper GI
Content: genes co-expressed with the factor in samples of this tissue

Co-expressed genes (300):
OR2A12 RP11-56M3.1 RIPPLY1 SIGLEC18P IGHV1OR15-3 IGKV1OR22-1 OR13G1 HMGN2P13 CEACAM18 RP11-321E2.6 MUC17 CTB-88F18.2 OR7E4P RP11-799D4.1 RP3-467N11.2 CTAGE3P RP11-665E10.5 RP11-190A12.7 OR52L2P MTND3P5 GIMAP1-GIMAP5 RP11-108M12.2 RP11-96J15.2 OR7E105P AC007326.9
IGKV5-2 RP11-330C7.4 PHB1P13 TRIM31 RBPMSLP RP11-290H9.2 CICP5 GOT2P3 KRT20 HMGB4 EIF4EP2 TAS2R40 MTND4P23 RP11-578F21.3 RP11-670N15.2 RP11-925D8.3 RP5-1100E15.4 RP11-618N24.1 CLDN24 MTND6P5 HMGN2P9 KRT8P6 CUL1P1 SIRPG RP11-1H15.1
AC109344.1 NR1I2 RP11-71B7.1 IGHV3-41 AC005477.1 HMGB1P23 CENPUP2 IGHV7-81 RHBDF1P1 RPL7P14 CDHR2 NHP2P1 WASF1P1 ASNSP6 KRT8P1 RP11-214K3.5 RP5-837J1.1 FOSL1P1 SYCN TBCAP3 MTND5P30 OR10AC1 PSMD4P1 AC012513.4 KRT8P31
MTATP6P26 FCF1P5 RPL30P13 RP11-342F17.2 TAS2R46 C20orf202 LINC00265-3P ZSCAN5B TRPS1 RP11-1148O4.1 U51561.1 RP11-241F15.1 RP11-155G14.5 RP11-1094M14.7 PRMT1P1 RP11-163E9.2 RP11-206F17.2 MTATP6P15 OR51M1 PTPN2P1 GGTLC5P ARL13A AZGP1 OR7E10P SMCO2
AC097721.1 TREM1 ZNF638 TNFRSF18 GOLGA8A ALPI ERHP1 EIF4BP8 RP11-250H24.6 RNF152P1 CTD-3214H19.16 AC004022.8 TPI1P4 RP11-284B18.3 TECTB RP11-762B21.5 KLF17P1 YRDCP2 SPINK4 MXRA5Y RPS15AP16 NARS1P2 TRBV12-4 TLK1P1 GBA3
RP11-640B6.1 BTBD6P1 RP11-163O19.8 RP11-216N14.7 MLN ADAMTS9 OR7E7P LHFPL1 CEACAM5 RPL23AP86 RP11-674I16.1 CXCL9 CYCSP34 TRBV19 CBY3 AGKP1 SH3GL1P2 AC073464.11 AC018442.1 FBXO39 TAS2R15P NHERF4 PLA2G12B PSG3 CHMP4BP1
RP11-1094M14.8 MS4A1 RP11-432N13.2 GSTM3P2 OR2T8 PGAM1P6 HNRNPA1P46 TRAV4 SCGB1D2 MUC5B SLC2A3P2 GBP2 SULT1C2 POLR3DP1 SELE IGKV3D-15 MEIS3P2 TRAV12-2 TRBV20-1 IRX6 TRBV7-9 CYP2A7 RP11-321E2.5 TRPC2 UNC93A
SRSF5 KRT16P3 XXBAC-BPG170G13.31 RP13-104F24.1 KB-226F1.5 RP11-446H18.1 KRT8P38 PPFIA1 VN1R21P RP11-397J20.1 RP11-677M14.5 SERPINB1 RP11-340I6.6 RTP5 HSPE1P5 RP1-229K20.5 OR4F5 GOLGA6L17P MSGN1 AC008268.2 MYO15B NDRG1 IGHV3-36 TXNRD3 ST13P15
AC005077.8 GJA1P1 RP11-738O11.13 SLC4A7 ANPEP AC013262.1 TRBV12-3 IL6 ATP5PBP5 SERPINB3 GPR15 AP000593.5 RP11-49I11.2 VCX3A REG4 TPT1P12 RP4-816N1.8 CTC-559E9.12 MMP7 LENG8 RP11-479F13.1 RP11-108K14.8 EIF4HP1 IGKV1D-16 IGHV7-27
AC073150.6 IGKV2OR2-8 LGR5 IGKV2OR2-2 PRKCSH RP11-554D14.4 RP11-757O6.6 FER1L6 AC132008.1 RP4-756H11.4 RP11-411G7.2 GAPDHP51 VCX3B AC090954.5 IGHV3-64 AC007386.3 RP11-32B5.1 SACK1A BET1P1 MAGOH2P CD8B2 TRAJ14 LINC02914 KRT24 AMPD1
MTND1P11 ZNF354B MARK3P3 IL1R2 RP11-548B3.3 RP11-89K10.2 RP1-85D24.1 TRANK1 FTH1P2 KRT15 SUMO2P1 SPINK5 SLC5A1 SCPEP1 CAPN14 GPNMB SOX9 CTTN BCRP9 TPM3P7 MAGEA11 PCDHGB3 ANXA1 NPIPB9 CEP295NL
PRELID3BP5 RP11-652G5.2 SERPINB4 PROKR2 IVL MTCO2P27 TTC24 SRRM2 VEGFA TGM3 OR11H13P CRNN SEC13P1 RP5-1033K19.2 CFI TMEM114 FABP12 TRBV7-6 CTNND1 PRSS33 RPL7P51 PADI1 SPMIP2 CTD-2318O12.1 COL2A1
